Organism: Rattus norvegicus
Source: Rat Genome Database disease ontology annotations
Evidence codes: ISO sequence orthology

Genes annotated directly (2):
- Myh3 (myosin heavy chain 3): ISO from OMIM; ISO from ClinVar PMID:16642020
- Chrng (cholinergic receptor nicotinic gamma subunit): ISO from ClinVar PMID:16199547

Disease: contractures, pterygia, and spondylocarpotarsal fusion syndrome 1B
A contractures, pterygia, and spondylocarpotarsal fusion syndrome that is characterized by contractures of proximal and distal joints, pterygia involving the neck, elbows, fingers, and/or knees, and variable vertebral, carpal, and tarsal fusions and that has material basis in compound heterozygous mutation in the MYH3 gene on chromosome 17p13.
Identifier: DOID:0081322
Synonyms: Autosomal recessive multiple pterygium syndrome; contractures, pterygia, and variable skeletal fusions syndrome 1B; CPSFS1B; CPSKF1B
Parent terms: is a autosomal recessive disease; is a contractures, pterygia, and spondylocarpotarsal fusion syndrome
